microRNA set: sulfate transmembrane transport (GO:1902358)
Species: Homo sapiens
Database: miEAA, GO Annotations indirect mature

microRNAs (61):
- hsa-miR-4309
- hsa-miR-4430
- hsa-miR-1289
- hsa-miR-483-5p
- hsa-miR-6773-3p
- hsa-miR-4324
- hsa-miR-215-5p
- hsa-miR-4712-5p
- hsa-miR-3681-3p
- hsa-miR-3152-3p
- hsa-miR-216a-3p
- hsa-miR-500b-3p
- hsa-miR-6887-3p
- hsa-miR-192-5p
- hsa-miR-4279
- hsa-miR-660-3p
- hsa-miR-27a-3p
- hsa-miR-6812-3p
- hsa-miR-26a-5p
- hsa-miR-5195-3p
- hsa-miR-215-3p
- hsa-miR-1825
- hsa-miR-27b-3p
- hsa-miR-21-5p
- hsa-miR-544b
- hsa-miR-6747-3p
- hsa-miR-3198
- hsa-miR-4294
- hsa-miR-1200
- hsa-miR-193b-5p
- hsa-miR-4465
- hsa-miR-513a-5p
- hsa-miR-891a-3p
- hsa-miR-6829-3p
- hsa-miR-6791-3p
- hsa-miR-216b-5p
- hsa-miR-4722-3p
- hsa-miR-10a-5p
- hsa-miR-1297
- hsa-miR-26b-5p
- hsa-miR-145-5p
- hsa-miR-6727-3p
- hsa-miR-411-5p
- hsa-miR-3135b
- hsa-miR-6832-5p
- hsa-miR-1976
- hsa-miR-3652
- hsa-miR-1247-3p
- hsa-miR-199a-5p
- hsa-miR-199b-5p
- hsa-miR-5571-5p
- hsa-miR-6869-5p
- hsa-miR-324-5p
- hsa-miR-124-3p
- hsa-miR-5693
- hsa-miR-6879-3p
- hsa-miR-6778-3p
- hsa-miR-128-3p
- hsa-miR-770-5p
- hsa-miR-5697
- hsa-miR-1303
